Gene list: BL697 (CC2D1A)
Species: Homo sapiens
Database: Harmonizome dataset NURSA Protein Complexes
Set type: protein complex
Association: protein-protein complex associations by identification of protein in complex recovered using IP-MS
Measurement: protein complex by immuno-precipitation followed by mass spectrometry

Genes (458):
ABCB1, ABCC1, ABCC4, ABCD1, ACAT2, ACLY, ACTB, ACTBL2, ACTL6A, ACTR1A, ADAM17, ADCK5, AGO1, AHNAK, AHNAK2, AKAP6, ALAS2, ALYREF, ANK2, ANKEF1, ANKRD24, APBB2, API5, APOL1, ARHGEF2,
ARHGEF26, ARID2, ARMC7, ASAP2, ASPM, ATP6V1F, ATRN, BDP1, BLM, BOD1L1, BRWD1, C18orf63, C1QBP, C4B, CABIN1, CAMSAP3, CARMIL3, CC2D1A, CCAR1, CCAR2, CCDC25, CCDC87, CCNB2, CCP110, CCT3,
CDC5L, CECR2, CEP192, CFAP45, CGGBP1, CHERP, CIT, CKAP5, CLASP1, CLASP2, COIL, COPG1, CPA2, CPAP, CPD, CPZ, CRBN, CTNND1, CUEDC2, CWC22, CYP39A1, DBF4, DCD, DDX17, DDX21,
DDX27, DDX39A, DDX3Y, DDX46, DDX5, DGKQ, DHX16, DIMT1, DISP2, DKC1, DMD, DMXL2, DNAH11, DNAH17, DNAH5, DNAH7, DNAH8, DNAJA1P5, DNM1, DNM2, DSP, DST, DYNC1H1, EDC4, EEF1A1,
EFCAB5, EFCC1, EFTUD2, EIF4A1, EIF4A3, EIF4G1, ELOA, EME1, ENPP2, EOGT, EPB41L3, ERVK-6, ETFA, EXD1, EXOSC10, EXOSC9, FADS2, FAM20A, FBL, FHL3, FLJ36000, FSIP2, GAPDH, GAS2L2, GATAD2B,
GCN1, GEN1, GNAS, GSDME, GSE1, GTF2I, GTF3C1, GTF3C2, GTF3C5, GUCY2F, H2AJ, H4C1, HCFC1, HDAC1, HDAC2, HDLBP, HERC1, HHIPL1, HMG20A, HMG20B, HNRNPH2, HNRNPK, HNRNPM, HNRNPR, HNRNPU,
HP1BP3, HRNR, HSP90AA1, HSP90AB1, HSPA1A, HSPA1B, HSPA1L, HSPA2, HSPA5, HSPA6, HSPA8, HSPB1, HSPD1, HTT, INTS1, INTS7, IQGAP1, IQGAP2, IQGAP3, IRAG2, ITGA7, JUP, KCNH7, KCNQ5, KCNRG,
KDM1A, KDM8, KHDRBS1, KHDRBS2, KIF17, KIF21A, KIF5C, KMT2A, KMT5C, KPNA1, LAMB2, LDHA, LHFPL3, LIN9, LMNA, LOC646730, LOC649238, LONRF2, LRRC37A2, LRRC40, LTN1, LYZ, MAD1L1, MAGED2, MAP3K15,
MAST2, MAST4, MATR3, MDC1, MDN1, MIS18BP1, MKI67, MOG, MON1A, MORC4, MPEG1, MPO, MROH9, MSH2, MSH6, MTA1, MTA2, MTHFD1L, MTRF1, MTRR, MUC16, MUC5B, MUS81, MYBBP1A, MYH14,
MYH9, MYO15A, MYO1B, MYO3A, MYO5C, NAA16, NAGLU, NAT10, NEK10, NELFCD, NHERF4, NIBAN2, NLRC3, NMNAT1, NOL7, NOLC1, NONO, NOP56, NPM1, NSUN4, NUCLEOLIN, NUMA1, NUP107, NUP133, NUP160,
NUP43, NUP85, NUP98, NXF4, NYAP1, OAS3, OBSCN, OCRL, OTUD7A, PABPC4, PARP1, PBRM1, PCBP1, PCBP2, PCLO, PCMTD1, PCNX1, PDCD11, PDGFRB, PFDN4, PFKFB3, PFKL, PGK2, PHF1, PHF14,
PHF8, PIGA, PIK3CA, POLDIP3, POLR1A, POLR1B, POLR1C, POLR1E, POLR1G, POLR2E, POTEF, PPME1, PPP1CB, PPP6R3, PRC1, PRKD3, PRKG1, PRPF19, PRPF6, PRPF8, PRR11, PRRC2A, PRUNE2, PSPC1, PTBP1,
PTPN9, PTPRA, RACGAP1, RAD50, RANGAP1, RASGRF2, RAVER1, RBBP4, RBM15, RBM25, RBM39, RBM46, RCOR1, RCOR3, RELN, RFC1, RFC2, RFC3, RFC4, RFC5, RFX7, RGS12, RIF1, RMI1, ROCK1,
RP1, RPA1, RPL10A, RPL11, RPL12, RPL13, RPL13A, RPL14, RPL18, RPL19, RPL7, RPLP0, RPRD2, RPS18, RPS2, RPS3, RPS3A, RPS4X, RPS4XP21, RPS8, RRP12, RTTN, RUFY2, RUVBL1, RUVBL2,
RYR1, SACK1D, SBF1, SCAF4, SCAF8, SEPTIN9, SERPINA12, SF3B6, SFN, SFPQ, SHANK1, SHC1, SHQ1, SLIRP, SLTM, SLX4, SLX9, SMARCA1, SMARCA4, SMARCA5, SMARCC2, SMC1A, SMC4, SMC6, SMG1,
SNED1, SNPH, SNRNP200, SNX25, SPAG16, SPATA9, SPEF2, SPTBN2, SPTY2D1, SRCAP, SRSF7, STAU2, STX7, SULF1, SYCP2L, SYDE1, SYNE1, TACC2, TADA2B, TARDBP, TBC1D10A, TBC1D12, TBC1D2B, TBC1D4, TBKBP1,
TCF20, TCOF1, TDRD7, TENM2, TEP1, TEX15, TLR1, TNRC18, TOP1, TOP1MT, TOP2A, TOP2B, TOP3A, TOP3B, TPR, TRDMT1, TRIM28, TRIM39, TRIP13, TRMT1, TRPV4, TRRAP, TSBP1, TTN, TUBA1B,
TUBA1C, TUBA3E, TUBA4A, TUBB, TUBB2A, TUBB3, TUBB4B, TUBB6, TUBG2, U2AF1, U2AF2, UBA52, UBB, UNK, USP9X, VARS1, VIM, VWA5B2, WDR17, WIPI2, WRNIP1, XAGE1B, XRCC5, XRCC6, YARS1,
YWHAQ, ZAP70, ZBED4, ZFC3H1, ZG16B, ZKSCAN1, ZNF106, ZNF185
